Pathway: Alpha-defensins
Species: Rattus norvegicus
Database: Reactome, Enrichment Map gene sets
Identifier: R-RNO-1462054.1
Note: members projected from human orthologs

Genes (19):
Try5, Defa9, LOC102554637, Prss3, ENSRNOG00000064390, Prss2, Defa6, Defa31, Prss2l1, Try10, Np4, Art1, Cd4, Defa8, Defa3, Defal1, Prss1, Defa24, Defa5
